lupus nephritis
Xenopus tropicalis, Alliance of Genome Resources disease annotations

A glomerulonephritis that is characterized by inflammation of the kidneys resulting from systemic lupus erythematosus.

Identifier: DOID:0080162
Synonyms: Lupus Glomerulonephritides; Lupus Glomerulonephritis; Lupus Nephritides; SLE nephritis; Systemic Lupus Erythematosus with Nephritis
Parent terms: is a nephritis; is a glomerulonephritis; is a systemic lupus erythematosus
Evidence codes: IEA electronic annotation

Associated genes (47):
- nr3c1 (nuclear receptor subfamily 3 group C member 1): marker via orthology, IEA based on NR3C1 (Hsa)
- cd40lg (CD40 ligand (TNF superfamily, member 5, hyper-IgM syndrome)): implicated via orthology, IEA based on CD40LG (Hsa)
- crp.2 (C-reactive protein, pentraxin-related, gene 2): implicated via orthology, IEA based on CRP (Hsa)
- fcgr1 (Fc receptor, IgG, high affinity I): implicated via orthology, IEA based on FCGR2A (Hsa)
- fcrla (high affinity immunoglobulin gamma Fc receptor I): implicated via orthology, IEA based on FCGR2A (Hsa)
- svep1l (sushi, von Willebrand factor type A, EGF and pentraxin domain containing 1 like): implicated via orthology, IEA based on CFH (Hsa)
- LOC100497762 (complement C3): marker via orthology, IEA based on C3 (Hsa)
- LOC116406858 (high affinity immunoglobulin gamma Fc receptor I-like): implicated via orthology, IEA based on FCGR3A (Hsa); IEA based on FCGR2A (Hsa)
- cfb (complement factor B): marker via orthology, IEA based on CFB (Hsa)
- mpo (myeloperoxidase): implicated via orthology, IEA based on MPO (Hsa)
- col1a1 (collagen, type I, alpha 1): marker via orthology, IEA based on COL1A1 (Hsa)
- LOC100491968 (complement C3): marker via orthology, IEA based on C3 (Hsa)
- LOC101734099 (complement C3): marker via orthology, IEA based on C3 (Hsa)
- XB5960289 (provisional ortholog of Fc receptor like 4): implicated via orthology, IEA based on FCGR2A (Hsa)
- epx (eosinophil peroxidase): implicated via orthology, IEA based on MPO (Hsa)
- otub1 (OTU deubiquitinase, ubiquitin aldehyde binding 1): marker via orthology, IEA based on OTUB1 (Hsa)
- tnfrsf1a (TNF receptor superfamily member 1A): marker via orthology, IEA based on TNFRSF1A (Hsa)
- LOC100492134 (complement C3): marker via orthology, IEA based on C3 (Hsa)
- ifng (interferon gamma): marker via orthology, IEA based on IFNG (Hsa)
- LOC108646250 (complement C3): marker via orthology, IEA based on C3 (Hsa)
- LOC100492966 (A.superbus venom factor 1): marker via orthology, IEA based on C3 (Hsa)
- pdcd1 (programmed cell death 1): implicated via orthology, IEA based on PDCD1 (Hsa)
- klkb1 (kallikrein B1): implicated via orthology, IEA based on KLKB1 (Hsa)
- vcam1 (vascular cell adhesion molecule 1): marker via orthology, IEA based on VCAM1 (Hsa)
- mbl2 (mannose binding lectin 2): implicated via orthology, IEA based on MBL2 (Hsa)
- egf (epidermal growth factor): marker via orthology, IEA based on EGF (Hsa)
- LOC100497496 (coagulation factor XIII B chain): implicated via orthology, IEA based on CFH (Hsa)
- apcs.3 (amyloid P component, serum gene 1): implicated via orthology, IEA based on CRP (Hsa)
- LOC100494132 (Fc receptor-like protein 6): implicated via orthology, IEA based on FCGR2A (Hsa)
- LOC101735096 (integrin alpha-D): implicated via orthology, IEA based on ITGAM (Hsa)
- LOC116406860 (Fc receptor-like protein 3): implicated via orthology, IEA based on FCGR3A (Hsa); IEA based on FCGR2A (Hsa)
- ctla4 (cytotoxic T-lymphocyte associated protein 4): implicated via orthology, IEA based on CTLA4 (Hsa)
- c3 (complement C3): marker via orthology, IEA based on C3 (Hsa)
- snrpe (small nuclear ribonucleoprotein polypeptide E): implicated via orthology, IEA based on SNRPE (Hsa), Snrpe (Rno)
- crp.1 (C-reactive protein, pentraxin-related, gene 1): implicated via orthology, IEA based on CRP (Hsa)
- itgad (integrin subunit alpha D): implicated via orthology, IEA based on ITGAM (Hsa)
- tnf (tumor necrosis factor): marker via orthology, IEA based on TNF (Hsa)
- mhc2-dab (major histocompatibility complex, class II, DA beta): implicated via orthology, IEA based on HLA-DRB1 (Hsa)
- LOC100494460 (Fc receptor-like protein 2): implicated via orthology, IEA based on FCGR2A (Hsa)
- mhc2-daa (major histocompatibility complex, class II, DA alpha): implicated via orthology, IEA based on HLA-DQA1 (Hsa)
- apcs.2 (amyloid P component, serum, gene 2): implicated via orthology, IEA based on CRP (Hsa)
- cfh (complement factor H): implicated via orthology, IEA based on CFH (Hsa)
- LOC100497914 (complement C3): marker via orthology, IEA based on C3 (Hsa)
- LOC116407803 (integrin alpha-M-like): implicated via orthology, IEA based on ITGAM (Hsa)
- tlr9 (toll like receptor 9): implicated via orthology, IEA based on TLR9 (Hsa)
- tnfrsf11b (tumor necrosis factor receptor superfamily member 11b): marker via orthology, IEA based on TNFRSF11B (Hsa)
- fcrlb (Fc receptor like B): implicated via orthology, IEA based on FCGR2A (Hsa)
